Regulator: SRSF1 (serine and arginine rich splicing factor 1)
Organism: Homo sapiens
Source: RegNetwork

Targets (28):
- SRPK1 (SRSF protein kinase 1)
- NFYA (nuclear transcription factor Y subunit alpha)
- SRSF11 (serine and arginine rich splicing factor 11)
- PSIP1 (PC4 and SRSF1 interacting protein 1)
- YTHDC1 (YTH N6-methyladenosine RNA binding protein C1)
- SNRNP70 (small nuclear ribonucleoprotein U1 subunit 70)
- MYC (MYC proto-oncogene, bHLH transcription factor)
- TCERG1 (transcription elongation regulator 1)
- TOP1 (DNA topoisomerase I)
- SRPK2 (SRSF protein kinase 2)
- SCAF11 (SR-related CTD associated factor 11)
- LNX1 (ligand of numb-protein X 1)
- AKAP17A (A-kinase anchoring protein 17A)
- NXF1 (nuclear RNA export factor 1)
- PRPF4 (pre-mRNA splicing tri-snRNP complex factor PRPF4)
- CDK12 (cyclin dependent kinase 12)
- CLK1 (CDC like kinase 1)
- U2AF2 (U2 small nuclear RNA auxiliary factor 2)
- CD8A (CD8 subunit alpha)
- ZRSR2 (zinc finger CCCH-type, RNA binding motif and serine/arginine rich 2)
- SREK1 (splicing regulatory glutamic acid and lysine rich protein 1)
- LUC7L3 (LUC7 like 3 pre-mRNA splicing factor)
- PRP4K (pre-mRNA processing factor kinase PRP4K)
- U2AF1 (U2 small nuclear RNA auxiliary factor 1)
- C1QBP (complement C1q binding protein)
- NFKB1 (nuclear factor kappa B subunit 1)
- TNPO3 (transportin 3)
- GEMIN2 (gem nuclear organelle associated protein 2)
